# mucopolysaccharidosis IVA

Organism: Rattus norvegicus
Source: Alliance of Genome Resources disease annotations
Evidence codes: IEA electronic annotation

A mucopolysaccharidosis IV characterized by intracellular accumulation of keratan sulfate and chondroitin-6-sulfate resulting in short stature, skeletal dysplasia, dental anomalies, and corneal clouding that has material basis in homozygous or compound heterozygous mutation in the GALNS gene on chromosome 16q24.3.

Associated genes (1):
- Galns (galactosamine (N-acetyl)-6-sulfatase): implicated via orthology, IEA based on GALNS (Hsa)

Identifier: DOID:0111391
Synonyms: GALNS deficiencies; GALNS Deficiency; GALNS-RELATED CONDITION; Morquio A Disease; Morquio Syndrome A; MPS4A
Parent terms: is a autosomal recessive disease; is a mucopolysaccharidosis IV
